# plasma cell differentiation (GO:0002317)

Organism: Mus musculus
Source: miEAA, GO Annotations indirect mature

microRNAs (15):
- mmu-miR-127-3p
- mmu-miR-155-5p
- mmu-miR-205-5p
- mmu-miR-223-3p
- mmu-miR-26a-5p
- mmu-miR-301b-3p
- mmu-miR-3084-3p
- mmu-miR-34a-5p
- mmu-miR-34b-5p
- mmu-miR-34c-5p
- mmu-miR-376b-3p
- mmu-miR-5101
- mmu-miR-582-5p
- mmu-miR-712-5p
- mmu-miR-9-5p
